Organism: Mus musculus
Source: Enrichr library MGI Mammalian Phenotype 2017
Set type: genes associated with a phenotype

Genes (9):
Lep, Brd2, Ctf1, THUMPD3-AS1, Tlr3, Gdf11, Gcg, Pax2, Bad

Gene set: MP:0009167 increased pancreatic islet number
